# 11beta-Hydroxyandrost-4-ene-3,17-dione

Organism: Homo sapiens
Source: Harmonizome dataset MW Enzyme Metabolite Associations
Set type: metabolite
Association: protein-metabolite associations from low-throughput or high-throughput metabolomics studies
Measurement: association by data aggregation

Genes (7):
CYP11B1, CYP11B2, HSD11B1, HSD17B1, HSD17B12, HSD17B6, HSD17B7

Link: https://www.kegg.jp/entry/C05284
